Factor: ZNF664 (zinc finger protein 664)
Species: Homo sapiens
Database: ChIP-Atlas target genes
Method: ChIP-seq peaks within 1 kb of the transcription start site, averaged over public experiments; at most 1,000 genes are listed

Genes ranked by mean peak score (1000):
ANKRD13C SPAG5 ZSCAN23 EIF3F PFDN1 PDRG1 UBQLN4 PI4K2A HPS6 INAVA TAF15 ANXA11 EMC9 HCFC2 GLT8D2 HECTD4 GOLPH3L RBBP6 LENG1 CACHD1 SLC25A17 MECR CAPN2 EXOSC9 PRPSAP2
ZNF579 STX12 STK4 RBCK1 CDC42SE2 RHNO1 FOXM1 MRPS15 RABL3 GTF2E1 TSPAN33 DHRS13 RUNDC3B TIMP1 CYB5R3 SHQ1 RPS14 CEP350 CTNNBIP1 POLQ ATRX DHX16 FBXW8 MGST2 USP31
TRIM59 SAMD8 PLXNC1 GPRC5B COPS5 CHIC1 ERBB3 ZC3H13 ACTN4 GNAO1 EIF5A LRP10 KAAG1 MAPK6 NDUFAF6 SERTAD3 GLB1L3 TTC1 SPACA9 AK8 ZBTB43 CRTC1 ADAMTS14 RAI14 CHAF1A
IQCN TFDP2 RASD2 DPY19L4 RAD54B TRAPPC3 NOVA2 GLIPR1L2 NTMT1 C9orf50 DOHH LOXL2 CENPH TIMM17A CXADR GABPB2 KIFAP3 CGGBP1 C3orf38 RNF149 MTO1 COX6B2 UBXN8 HDGFL2 LMBR1L
PLAC1 TMEM234 EIF3I RGS16 FGGY RPUSD2 GRPEL1 FAM181B MAP1S GTF2H5 CPD SEPHS2 SGK3 SYNGR1 CGNL1 CD276 GBA1 NUF2 DDX47 EGLN2 C14orf132 BSPRY EEF1A1 KIFC1 NMNAT1
LZIC KDM4D CWC15 NCKAP1 MPRIP TMEM128 GLG1 PDPN H4C5 PBXIP1 TMEM44 SETDB2 CAB39L OPA3 VMAC NDUFA11 LRRC8D ZMAT2 MAT2B NOL6 PSMD3 IGFL4 OTULINL NLGN1 NIPA1
ARHGAP18 TSHZ2 C3orf70 GREB1 PRMT5 RAP1A DYNC2I1 BCL10 STAT6 SF3A3 PAXBP1 LUZP1 RGS10 OSBPL3 PINX1 LYPD3 IFT74 NUTM1 NOP10 LYPLAL1 GSTA4 H2AZ2 WASF2 TOR1AIP2 BCL7C
KDM5B NUP42 INSYN2B LRCH2 ABCC10 FBXO17 MAP3K7 CIMIP6 IFI6 LIMCH1 POU2F2 SAMTOR BRMS1L POLK HOXB13 CERT1 CLPSL1 RHOF CTH PHC2 MAN2A2 C16orf89 MAD2L1BP RRN3 GTF2H2C
GTF2H2C_2 PARPBP NUP37 NALF2 GTF2H2 TTYH2 ARL2 NFASC MED25 DUSP22 CYP4F11 YWHAH MANSC1 ITGB3BP EFCAB7 SPHK2 RPL18 SMAGP HELB TTI2 FAM237B CCDC91 PI16 PCBD2 CPNE9
LAG3 LIPA FN1 NDUFB4 CHMP3 GMNC FASTKD1 RUFY3 SH2B1 PLLP NRL DCAF11 C1QTNF2 TSPYL1 SLC29A2 DSE WFIKKN2 WASHC2A APOBEC3A_B APOBEC3A TIA1 POLR2J3 CDC5L GTF2H4 NDUFS7
GON4L SYNJ2BP-COX16 SYNJ2BP NMT1 KAT8 DNAI3 DCAKD RNF14 ARHGEF37 HNRNPH2 GRM8 STRA6 SOS1 DESI2 SPINK2 PTPRD PRMT9 TFPT SBF2 PRPF31 SLC25A53 MED21 STX8 CFAP52 BCL9
SRRD HPS4 RBBP5 RPS26 TRIM15 RAB8A KDM5C INCENP FRMPD2 CLASP2 UBE3B SUPT7L SLC4A1AP PHOSPHO1 ITPR1 A1BG AS3MT FRRS1 DAPK3 POLR3GL ANKRD34A ZKSCAN2 UPF1 MICOS10-NBL1 MICOS10
ZNF395 GREM2 UFC1 TMEM98 LYRM9 DNMT3B ZNF302 WWP2 RND1 NUS1 SMG7 RASAL1 RAB11A IPO4 BCAR3 ZNF775 TEX19 WHR1 DXO SSBP1 LIF JAK2 UQCC2 SPATS2L LIX1L
COMMD4 MTF2 MTR ABRACL PAFAH2 CLK3 NOP16 HIGD2A FNDC4 MITD1 RBM42 PEAK1 HMG20A PSMD9 HPD ASB11 MRPL35 DPP9 ANP32E ZNF182 CCAR2 RPL36 ME2 LOC112694756 KCTD2
ATP5PD TRUB2 PRMT1 COQ4 NAA25 COMMD5 CAMSAP2 NAPB MED23 GABARAP SALL4 SPACA6 HOMER1 TRIP4 SLC37A3 NUP205 AGTRAP TMPRSS6 L3MBTL1 TRMO HMGN4 CDK7 ZNF335 RPL37 GFOD1
ARFGEF2 COX7A2L ARLN FSBP NME1-NME2 NME1 FTSJ1 DDHD2 CCDC174 AP1G1 ZMPSTE24 RTTN SMG8 TPCN1 DRC10 ZNF571 ZNF540 ALG1 RAB35 NRBF2 VPS33A WASHC2C ZNF773 OSBPL9 PTX3
PTPRU CAPZB PPP1R12A RPAP2 PIGBOS1 PIGB NHSL3 GLMN TATDN2 PLEKHA7 ELF3 ECE1 AJUBA TEFM ERAP1 FDPS PPIL2 NEO1 GPR137 FAM222A NFKBIL1 COL6A1 CCDC117 GTPBP3 PRADC1
CCT7 TOMM40 MIA2 RUNDC1 PTGES3L-AARSD1 PTGES3L SVBP ERMAP BPHL IFIH1 WDR24 VPS41 HEXIM1 DDX3X PARP2 HEXA C18orf32 EIF1AD BANF1 MTREX EIF4G1 DHX29 MRPS31 ZNF790 ZNF260
KDM5A CCDC77 SPRYD3 NEK7 ZNF585B RPL5 EPS15 DHX9 TES LMO4 STX16 RABGAP1L LYPD1 WDR74 RAB3D ZNF233 PDHB IRX3 FAM13A ABHD6 ZNF383 CXXC5 CCDC59 SORBS1 SMN2
SMN1 ZNF529 ZNF382 YJU2 CUL2 INTS2 PPIP5K2 NOP2 METTL9 GIN1 ERCC1 AP3S2 GNPAT COPS8 FSAF1 TRAF4 ZNF793 CCDC97 KLHL20 DDX41 ZFYVE16 MYB CFAP298-TCP10L CFAP298 PCDH1
COX16 PALLD XRCC4 TMEM259 TMEM167A SSR2 HIRIP3 GPR137B CRPPA TFPI SLC24A1 INTS14 SFMBT2 MTMR4 ZBTB45 ITFG2 WDR36 ZZEF1 CYB5D2 CRYM PCBD1 LAMP1 WDR11 SHC4 ADAR
RSPH4A LMO1 NDUFB2 NAGA SCFD2 NAV2 H2BC26 BRWD1 BBX TRMT1 TM7SF3 MAN2C1 LTN1 KCTD9 CDCA2 CASC3 ATXN7L2 TOR2A STON2 RPS7 TBC1D2B WNT8A EYA2 PHF3 COPG1
ZNF829 ZNF568 NUP155 CNNM4 POLR2B NOA1 H3C2 HEMK1 CPN2 C3orf18 RMND1 DUS4L-BCAP29 DUS4L COG5 CACNG5 DCPH1 UACA TMEM222 HAGH FAHD1 CDC27 TMEM87A PRELID3A GANC WNT9A
SMAP2 ZNF226 TNNC2 TOR1A KIN ATP5F1C SPAG9 SNRNP25 POLR3K BICDL2 PRDM10 SCNN1G UEVLD RAPGEF2 MAP2K3 TAF1A ST7 CXorf38 PPP5D1P CALM3 ZCCHC24 DNPEP SYVN1 ABCA7 TNFSF9
ATG7 SSBP2 SEC31B ANO1 SCAND1 RRAS2 RPS6KC1 RLIM ARL2BP ZDHHC6 VTI1A CAMK2N1 ZNF850 POMGNT1 PIGP CREBRF RALGPS2 MTFMT LRP6 GOLGA3 ATP5F1A ZBTB38 RBM14-RBM4 RBM14 C19orf25
SRP54 SRFBP1 CYSRT1 SPSB1 SLFN5 KCTD3 GPR62 TUFT1 SVIP SRSF12 SH2B3 INPP4B FBXW9 CPPED1 CASP8 SMAD9 TMEM50B KLHDC8A CLTC CEBPZ ALDH3A1 RNF24 ISG15 CCNI CCDC134
ADA LAMTOR5 NPM1 CCNQ VTA1 PHGDH NMBR MORN3 TAF6L UQCRFS1 KDM1A RAD54L HACD3 GDF5 FIMP1 PDK2 COMMD2 B2M UBP1 COQ8B TUBA1C CACYBP DCTN1 ZNF296 UBOX5
TMEM41A STK10 PTPRCAP PPP6R3 HNRNPF GEMIN7 FASTKD5 UTP11 CUX2 AUH SPRING1 SHISA5 RNFT2 MAGED1 ANO8 PLSCR1 APPL2 OLFM1 CNOT10 BMPR1B TRAF1 JAKMIP1 CFAP54 ASXL3 SLC35E2B
CWC25 NOL8 HARS2 HARS1 EXOSC8 DTWD2 CENPP TSNAX TFB1M LPAR3 RRP15 IFT56 TICRR NEU3 ZNF766 NDUFA2 IK ZNF821 TSR2 TSFM TEC KLHL36 ZYG11A SPDYE14 SPDYE10
DEFB124 ATF7IP STYK1 MDGA1 IFTAP GORAB DLD HIF1A BLOC1S1 AMDHD1 ZNF345 ZCWPW2 AZI2 AMFR TMEM51 SNRNP70 KCNG1 DHX33 CLPTM1 ODAD2 TMEM101 OSTN DUSP6 CCNG2 CARD8
AP3B2 EPHX4 BRD7 ZSCAN25 ZNF461 SEC22B RPL27 CFAP20 USP6NL TMEM245 TLE2 SIN3A SCN3B RAB39B SCAPER PNPLA6 NDUFS3 KBTBD4 HNF4A BBS7 ROMO1 PIGW NFS1 MYO19 MOV10
GAGE2C GAGE2B GAGE2A CHRFAM7A TIMM9 KREMEN1 KIAA0586 DRC4 TMEM242 SLC41A2 NDE1 MARF1 AUNIP VSTM4 RPL32 TMEM248 FREM1 ADAMTS18 XPR1 USP34 PELO ITGA1 HOXC12 ALG10B SAMD4B
RALA MTMR12 DOCK9 UNC119 RRM2 GORASP2 UTP3 H4C3 SMG5 RNF43 HHAT GUK1 CSTF1 CCN1 AXL AURKA ZNF555 ZNF408 GABRD CPVL CHN2 ATP23 ARHGAP1 ZSCAN30 PSMD12
NUP54 NICN1 ADGRG1 USP20 SEMA6D RTEL1 NAF1 HERC1 C9orf78 TOR3A STX18 PHF8 NUCKS1 EFCAB14 SDHB KCTD5 ELF2 TRDMT1 TNPO3 HEMK2 LIG4 DAGLB ABHD13 ZNF33A RPS8
KLF7 FBXO21 C10orf88 KRABD5 ROCK2 HOXA9 WDPCP MDH1 CNPY2 BICC1 AVEN ATP2C1 ALOXE3 ZNF284 UBB P2RX2 NSA2 HSF2 GFM2 ZNF527 NOMO3 NOMO2 H4C8 DNAJB4 ZNF71
KDM3A AARS2 STN1 PBK HMGA2 C21orf58 ZNF503 ZNF227 SF3B6 PTGR2 FAM228B DNAJC14 C16orf95 ZWILCH ZNF546 ZBTB7C SUMF1 SNX8 RPL4 LMAN2 HEXIM2 ARSA ZNF518A RPS29 RBM28
ANKRD31 ZNF566 ZNF358 NT5DC3 H3C13 H2BC18 GPC6 FRMD5 AFF1 ZNF565 ZNF146 TAF5 NDUFB3 LRCH3 HYCC2 TOE1 MUTYH FOXS1 BCOR SUPT5H PAX3 BLOC1S2 UHMK1 TRMU TATDN3
NSL1 FRA10AC1 CDAN1 SYT14 PSD NOMO1 ZNF567 STK16 PRR14 NEURL2 MBTPS2 GLB1L ECH1 CTSA PAF1 SLC25A16 MATR3 TBX1 PRR3 PDE7A GNL1 CS CA11 VPS50 TTC4
PRRG2 NOSIP HEPACAM2 TPTEP2-CSNK1E SLC39A11 FBXO31 EIF3E CMSS1 ZNF574 ZNF471 NR1H2 H4C15 H4C14 FYN CSTF2T ZNHIT6 NFIA MTBP MRPL13 RAB7B PEX3 NDUFAF4 KLHL32 ESD C19orf53
ADAT2 PPIL1 PCID2 CUL4A RFFL NUDT15 ZFP14 MMACHC CCDC163 ARHGEF10L THOC5 PMVK CDC23 RNASE4 ANG VAMP4 THOC3 NOL12 SLC46A1 LUC7L2 INTS5 GIPR FMC1-LUC7L2 FMC1 RWDD1
